microRNA set: CTSA
Species: Homo sapiens
Database: miEAA, NPInter mature

microRNAs (77):
hsa-miR-106a-3p, hsa-miR-106b-3p, hsa-miR-10a-3p, hsa-miR-10b-3p, hsa-miR-1206, hsa-miR-1226-3p, hsa-miR-1237-3p, hsa-miR-1304-5p, hsa-miR-130a-3p, hsa-miR-139-3p, hsa-miR-142-3p, hsa-miR-15a-3p, hsa-miR-182-3p, hsa-miR-1909-3p, hsa-miR-199a-3p, hsa-miR-199b-3p, hsa-miR-20b-3p, hsa-miR-219a-1-3p, hsa-miR-2355-5p, hsa-miR-296-3p, hsa-miR-302a-3p, hsa-miR-302b-3p, hsa-miR-302d-3p, hsa-miR-302e, hsa-miR-3129-5p,
hsa-miR-3147, hsa-miR-3190-5p, hsa-miR-3192-5p, hsa-miR-326, hsa-miR-330-3p, hsa-miR-331-3p, hsa-miR-34a-3p, hsa-miR-34c-5p, hsa-miR-372-3p, hsa-miR-373-3p, hsa-miR-374a-3p, hsa-miR-374b-3p, hsa-miR-376a-3p, hsa-miR-376b-3p, hsa-miR-378c, hsa-miR-411-3p, hsa-miR-4266, hsa-miR-4270, hsa-miR-4314, hsa-miR-4317, hsa-miR-449a, hsa-miR-449b-3p, hsa-miR-503-3p, hsa-miR-508-3p, hsa-miR-509-3p,
hsa-miR-516b-3p, hsa-miR-518c-3p, hsa-miR-519d-3p, hsa-miR-520a-5p, hsa-miR-520b-3p, hsa-miR-520c-3p, hsa-miR-520d-5p, hsa-miR-520e-3p, hsa-miR-520f-3p, hsa-miR-526b-3p, hsa-miR-548a-5p, hsa-miR-548b-3p, hsa-miR-548h-5p, hsa-miR-548i, hsa-miR-548w, hsa-miR-558, hsa-miR-5590-3p, hsa-miR-610, hsa-miR-623, hsa-miR-629-3p, hsa-miR-630, hsa-miR-633, hsa-miR-646, hsa-miR-765, hsa-miR-767-3p,
hsa-miR-93-3p, hsa-miR-98-5p
